Organism: Rattus norvegicus
Source: Rat Genome Database disease ontology annotations
Evidence codes: ISO sequence orthology; ISS sequence or structural similarity

Genes annotated directly (6):
- Gldc: ISO from ClinVar PMID:10798358; ISO PMID:15851735; ISO from CTD PMID:16404748; 2 more
- Pcdh19 (protocadherin 19): ISO from ClinVar
- Gcsh: ISO from ClinVar PMID:17576681
- Amt (aminomethyltransferase): ISO from ClinVar PMID:10451514; ISO from CTD PMID:16450403; ISO PMID:9600239; 1 more | susceptibility, ISO PMID:8005589
- Slc6a9 (solute carrier family 6 member 9): ISS from MouseDO
- Eif2b1 (eukaryotic translation initiation factor 2B subunit alpha): ISO from ClinVar PMID:25741868

Further genes annotated to more specific terms (1):
- Bola3 (bolA family member 3)

Disease: glycine encephalopathy
An amino acid metabolic disorder that involves abnormally high levels of the amino acid glycine in bodily fluids and tissues.
Identifier: DOID:9268
Synonyms: GCE; glycine encephalopathies; NKH; non ketotic hyperglycinemia; nonketotic hyperglycinemia; non-ketotic hyperglycinemias
Parent terms: is a autosomal recessive disease; is a Metabolic Brain Diseases, Inborn; is a amino acid metabolic disorder
Child terms with annotated genes: glycine encephalopathy 2 (1); glycine encephalopathy 1 (4); multiple mitochondrial dysfunctions syndrome 2 (1); GLYCINE ENCEPHALOPATHY WITH NORMAL SERUM GLYCINE (1)
